Organism: Drosophila melanogaster
Source: Alliance of Genome Resources disease annotations
Evidence codes: IEA electronic annotation

Associated genes (1):
- Nup358 (Nucleoporin 358kD): implicated via orthology, IEA based on RANBP2 (Hsa)

Disease: inflammatory myofibroblastic tumor
A mesenchymal cell neoplasm that has material basis in myofibroblastic cells admixed with inflammatory cells.
Identifier: DOID:0050905
Synonyms: myofibroblastic tumor
Parent terms: is a mesenchymal cell neoplasm
